Organism: Homo sapiens
Source: Probes & Drugs

Targets (4):
- ADRA2C (adrenoceptor alpha 2C): biochemical pActivity 5.37
- ADRA2A (adrenoceptor alpha 2A): biochemical pActivity 5.37
- ADRA2B (adrenoceptor alpha 2B): biochemical pActivity 5.37
- PNMT (phenylethanolamine N-methyltransferase): biochemical pActivity 5.86

Compound: PD129931
